# Tongue Neoplasms

Organism: Homo sapiens
Source: DisGeNET, curated associations
Class: Neoplastic Process

Associated genes (10):
- HRAS (HRas proto-oncogene, GTPase): score 0.31; CTD; 1 papers
- AQP3 (aquaporin 3 (Gill blood group)): score 0.30; CTD; 1 papers
- CRYAB (crystallin alpha B): score 0.30; CTD; 1 papers
- HSPB1 (heat shock protein family B (small) member 1): score 0.30; CTD; 1 papers
- KRT14 (keratin 14): score 0.30; CTD; 1 papers
- PTGS2 (prostaglandin-endoperoxide synthase 2): score 0.30; CTD; 2 papers
- SOD2 (superoxide dismutase 2): score 0.30; CTD; 1 papers
- TERC (telomerase RNA component): score 0.30; CTD; 1 papers
- TYMS (thymidylate synthetase): score 0.30; CTD; 1 papers
- MIR222 (microRNA 222): score 0.30; CTD; 1 papers

UMLS: C0040411
